# ethylene biosynthetic process

Organism: Pseudomonas aeruginosa PAO1
Source: Gene Ontology annotations
Aspect: biological process
Evidence codes: IEA electronic annotation

The chemical reactions and pathways resulting in the formation of ethylene (C2-H4, ethene), a simple hydrocarbon gas that can function in plants as a growth regulator.

Genes annotated directly (2):
- PA0147 (oxidoreductase): involved in, IEA
- PA4191 (iron/ascorbate oxidoreductase): involved in, IEA

Identifier: GO:0009693
Synonyms: ethene biosynthesis; ethene biosynthesis from L-methionine; ethene biosynthetic process; ethene biosynthetic process from L-methionine; ethylene anabolism; ethylene biosynthesis
Parent terms: is a ethylene metabolic process; is a alkene biosynthetic process
